# MP_DECREASED_OLIGODENDROCYTE_PROGENITOR_NUMBER

Organism: Mus musculus
Source: MSigDB 2026.2.Mm, Mammalian Phenotype Ontology

fewer cells that differentiate into a type of glial cell in the central nervous system

Members (7):
- Cntf (ciliary neurotrophic factor)
- Cxcr2 (C-X-C motif chemokine receptor 2)
- Hoxb2 (homeobox B2)
- Igf1r (insulin-like growth factor I receptor)
- Olig2 (oligodendrocyte transcription factor 2)
- Pdgfra (platelet derived growth factor receptor, alpha polypeptide)
- Slc17a5 (solute carrier family 17 (anion/sugar transporter), member 5)

Exact source: MP:0000954
